# BL2226 (MAPK14)

Organism: Homo sapiens
Source: Harmonizome dataset NURSA Protein Complexes
Set type: protein complex
Association: protein-protein complex associations by identification of protein in complex recovered using IP-MS
Measurement: protein complex by immuno-precipitation followed by mass spectrometry

Genes (167):
FHL2, PCMT1, RFC4, ILF3, CUL5, PARP1, DDX17, PRPF31, DARS1, FEN1, CDK9, EXOSC6, NUMA1, TUBB4B, HSPA8, SET, ZPR1, PSMD7, U2AF1, DDX5, CCAR2, HNRNPM, CCDC59, STAT3, AIMP2,
PPP1CB, PDHA1, EFTUD2, MDC1, TOP2B, DSP, MATR3, EEF1A1, RPL11, IQGAP1, RPS27A, NTPCR, LMNA, DCPS, HRNR, TCOF1, HSPA1B, RPL7, S100A9, VIM, GTF2I, RFC2, CYFIP1, ACTB, TARDBP,
RPL19, EIF2S1, CWC15, HSP90AA1, DLD, SEPTIN2, PSMD2, MAPK14, SART3, RPLP0, PDHB, IPO7, ARHGEF12, TUBA3E, LDHB, SLC4A1AP, PDHX, TUBB, CAPZB, GAPDH, TKT, FHL3, POLR1G, RPS2, TOP2A,
MGA, DCD, TRIM28, PSMB1, CAD, EXOSC8, SERPINB13, MYH9, SEPTIN9, RPL23A, WASHC2A, PRPF8, RUVBL1, HSPA9, PCBP2, PSMB4, SMARCC2, DSG1, CDC5L, ACTC1, GTF3C5, HNRNPU, NPM1, KCMF1, HSPA1L,
DBT, MAPKAPK3, HSPD1, RBM25, OGDH, RFC3, POLD1, FASN, HSPA6, RIF1, KIFC1, HNRNPA1, MTA2, CCT7, PNO1, PSMB5, WASHC5, DIDO1, BPIFA1, EIF3L, HNRNPK, RPL29, HNRNPD, GATAD2A, DLAT,
PKM, RPL24, EPRS1, KIF13A, CCT2, TUBA1B, NACA, TUBB6, OGDHL, RPS3, KPNA2, MAPKAPK2, RPL18, TPR, LYZ, ELOA, LDHA, SQSTM1, FLNA, DLST, H1-3, DDB1, AKNA, PFKP, TAF10,
WASHC2C, RACGAP1, CTNND1, ANKRD12, PDS5A, HSPA5, HSPB1, TENM1, MAGED2, ENO3, ANKHD1-EIF4EBP3, SKP1, HDAC2, CCT6A, HSP90AB1, EEF2, HDAC1
